G protein-coupled receptor activity
Schizosaccharomyces pombe, Gene Ontology annotations

Combining with an extracellular signal and transmitting the signal across the membrane by activating an associated G-protein; promotes the exchange of GDP for GTP on the alpha subunit of a heterotrimeric G-protein complex.

Identifier: GO:0004930
Synonyms: G protein coupled receptor activity; G protein linked receptor activity; G-protein coupled receptor activity; G-protein linked receptor activity; GPCR activity; ligand-dependent GPCR activity
Parent terms: is a transmembrane signaling receptor activity
Child terms with annotated genes: G protein-coupled peptide receptor activity (2); pheromone receptor activity (2); G protein-coupled glucose receptor activity (1)
Aspect: molecular function
Evidence codes: IBA biological aspect of ancestor

Genes annotated directly (1):
- git3 (G-protein-coupled receptor Git3): enables, IBA

Further genes annotated to more specific terms (2):
- mam2 (pheromone p-factor receptor Mam2)
- map3 (pheromone M-factor receptor Map3)
